Gene list: deficit in nonword repetition
Species: Homo sapiens
Database: Harmonizome dataset GWASdb SNP-Phenotype Associations
Description: Impaired ability to repeat non-word sounds. Nonword repetition (NWR) is a measure of short-term phonological memory. (Human Phenotype Ontology, HP_0002526)
Link: http://jjwanglab.org/gwasdb/gwasdb2/gwasdb2/go_trait/HP:0002526
Set type: phenotype
Association: gene-phenotype associations by manual GWAS curation
Measurement: genetic association by data aggregation from genome-wide association and other genetic association studies

Genes (15):
- ALOX5AP (arachidonate 5-lipoxygenase activating protein)
- UBL3 (ubiquitin like 3)
- ENOX1 (ecto-NOX disulfide-thiol exchanger 1)
- CAMTA1 (calmodulin binding transcription activator 1)
- RNF13 (ring finger protein 13)
- ABCA13 (ATP binding cassette subfamily A member 13)
- CDH8 (cadherin 8)
- LRPPRC (leucine rich pentatricopeptide repeat containing)
- RAMP3 (receptor activity modifying protein 3)
- ADAMTS8 (ADAM metallopeptidase with thrombospondin type 1 motif 8)
- OTOF (otoferlin)
- CIMIP2C (ciliary microtubule inner protein 2C)
- CLPTM1 (CLPTM1 regulator of GABA type A receptor forward trafficking)
- SGCZ (sarcoglycan zeta)
- PSPH (phosphoserine phosphatase)
